Organism: Mus musculus
Source: MSigDB 2026.2.Mm, Mammalian Phenotype Ontology

Members (5):
E330023G01Rik, Fgfr1, Fgfr2, Frem1, Spry2

Set: MP_ABNORMAL_FACIAL_SUTURE_MORPHOLOGY
any structural anomaly of any of the dense, fibrous connective tissue joints between facial bones
Exact source: MP:0030230
